Organism: Macaca mulatta
Source: Gene Ontology annotations
Aspect: molecular function
Evidence codes: IBA biological aspect of ancestor; IEA electronic annotation

Genes annotated directly (1):
- ACTB (actin beta): enables, IEA; IBA

Genes annotated directly: enables, IBA (6):
LOC700393, ACTL8, LOC705671, ACTG1, ACTBL2, ACTE1

GO term: structural constituent of postsynaptic actin cytoskeleton
The action of a molecule that contributes to the structural integrity of a postsynaptic actin cytoskeleton.
Identifier: GO:0098973
Parent terms: is a structural constituent of cytoskeleton; is a structural constituent of postsynapse
